# pituitary adenylate cyclase-activating polypeptide receptor activity

Organism: Gallus gallus
Source: Gene Ontology annotations
Aspect: molecular function
Evidence codes: IEA electronic annotation

A G protein-coupled receptor that interacts with pituitary adenylate cyclase-activating polypeptide.

Genes annotated directly (3):
- ADCYAP1R1 (ADCYAP receptor type I): enables, IEA
- VIPR1 (vasoactive intestinal peptide receptor 1): enables, IEA
- VIPR2 (vasoactive intestinal peptide receptor 2): enables, IEA

Identifier: GO:0001634
Synonyms: PACAP receptor; pituitary adenylate cyclase activating polypeptide receptor; pituitary adenylate cyclase activating protein receptor activity; pituitary adenylyl cyclase activating protein receptor activity
Parent terms: is a G protein-coupled receptor activity
